microRNA set: GO0043981 histone h4 k5 acetylation
Species: Rattus norvegicus
Database: miEAA, miRWalk GO mature

microRNAs (1):
rno-miR-290
